# autosomal dominant beta thalassemia

Organism: Mus musculus
Source: Alliance of Genome Resources disease annotations
Evidence codes: IEA electronic annotation

A beta thalassemia that has material basis in one dominantly inherited mutated HBB gene and signs and symptoms of beta-thalassemia major or beta-thalassemia intermedia.

Associated genes (5):
- Hbb-b1 (hemoglobin, beta adult major chain): implicated via orthology, IEA based on HBB (Hsa)
- Hbb-b2 (hemoglobin, beta adult minor chain): implicated via orthology, IEA based on HBB (Hsa)
- Hbb-bh2 (hemoglobin beta, bh2): implicated via orthology, IEA based on HBB (Hsa)
- Hbb-bs (hemoglobin, beta adult s chain): implicated via orthology, IEA based on HBB (Hsa)
- Hbb-bt (hemoglobin, beta adult t chain): implicated via orthology, IEA based on HBB (Hsa)

Identifier: DOID:0080770
Synonyms: beta thalassemia, dominant inclusion body type; congenital dyserythropoietic anemia, Irish or Weatherall type; inclusion body beta-thalassemia
Parent terms: is a autosomal dominant disease; is a beta thalassemia
